# abnormal dendritic cell antigen presentation

Organism: Mus musculus
Source: Mouse Genome Informatics, Mammalian Phenotype annotations of single-gene genotypes

anomaly in the ability of dendritic cells to process and present antigen to T lymphocytes

Genes whose perturbation gives this phenotype (39):
- Tap1 (transporter 1, ATP-binding cassette, sub-family B (MDR/TAP)): Tap1<tm1Arp>/Tap1<tm1Arp> PMID:9892619; Tap1<tm1Arp>/Tap1<tm1Arp> PMID:10973281
- Psmb8 (proteasome (prosome, macropain) subunit, beta type 8 (large multifunctional peptidase 7)): Psmb8<tm1Hjf>/Psmb8<tm1Hjf> PMID:22197977
- Ifih1 (interferon induced with helicase C domain 1): Ifih1<Rgsc422>/Ifih1<+> PMID:24530055
- Tnfrsf11b (tumor necrosis factor receptor superfamily, member 11b (osteoprotegerin)): Tnfrsf11b<tm1Eac>/Tnfrsf11b<tm1Eac> PMID:11160187
- Map3k8 (mitogen-activated protein kinase kinase kinase 8): Map3k8<tm1Tmat>/Map3k8<tm1Tmat> PMID:15372110
- Serpinb9 (serine (or cysteine) peptidase inhibitor, clade B, member 9): Serpinb9<tm1.1Pib>/Serpinb9<tm1.1Pib> PMID:22801574
- Fcgr1 (Fc receptor, IgG, high affinity I): Fcgr1<tm1Jsv>/Fcgr1<tm1Jsv> PMID:11911824; Fcgr1<tm1Jgjw>/Fcgr1<tm1Jgjw> PMID:9892619
- Marchf1 (membrane associated ring-CH-type finger 1): Marchf1<tm1.1Sish>/Marchf1<tm1.1Sish> PMID:19917682
- Map3k14 (mitogen-activated protein kinase kinase kinase 14): Map3k14<aly>/Map3k14<aly> PMID:17060023
- Ifng (interferon gamma): Ifng<tm1Ts>/Ifng<tm1Ts> PMID:16818748
- Tapbp (TAP binding protein): Tapbp<tm1Gjh>/Tapbp<tm1Gjh> PMID:10973281
- Hsp90aa1 (heat shock protein 90, alpha (cytosolic), class A member 1): Hsp90aa1<tm1.1Udon>/Hsp90aa1<tm1.1Udon> PMID:21930907
- Ctse (cathepsin E): Ctse<C57BL/6JOlaHsd>/Ctse<C57BL/6JOlaHsd> PMID:18000662
- Cd1d1 (CD1d1 antigen): Cd1d1<tm1.1Boes>/Cd1d1<tm1.1Boes> PMID:19587020
- Rab43 (RAB43, member RAS oncogene family): Rab43<tm1.2Kmm>/Rab43<tm1.2Kmm>
- H2-Ab1 (histocompatibility 2, class II antigen A, beta 1): H2-Ab1<b-tm1.1Jssh>/H2-Ab1<b-tm1.1Jssh> PMID:23712430
- Il4 (interleukin 4): Il4<tm2Nnt>/Il4<tm2Nnt> PMID:17182558
- Clec9a (C-type lectin domain family 9, member a): Clec9a<tm1Crs>/Clec9a<tm1Crs> PMID:19219027; Clec9a<tm1.1Crs>/Clec9a<tm1.1Crs>
- Fcgr3 (Fc receptor, IgG, low affinity III): Fcgr3<tm1Jsv>/Fcgr3<tm1Jsv> PMID:11911824
- Map4k1 (mitogen-activated protein kinase kinase kinase kinase 1): Map4k1<tm1Ssaw>/Map4k1<tm1Ssaw> PMID:19414772
- Fcer1g (Fc receptor, IgE, high affinity I, gamma polypeptide): Fcer1g<tm1Rav>/Fcer1g<tm1Rav> PMID:11911824
- Il13 (interleukin 13): Il13<tm1.1Anjm>/Il13<tm1.1Anjm> PMID:17182558
- Siglech (sialic acid binding Ig-like lectin H): Siglech<tm1.1Ksat>/Siglech<tm1.1Ksat> PMID:22177923
- Tarm1 (T cell-interacting, activating receptor on myeloid cells 1): Tarm1<tm1Yiw>/Tarm1<tm1Yiw> PMID:33397982
- Cd74 (CD74 antigen (invariant polypeptide of major histocompatibility complex, class II antigen-associated)): Cd74<tm1Liz>/Cd74<tm1Liz> PMID:10384121; Cd74<tm1Doi>/Cd74<tm1Doi> PMID:19587020
- Tnfsf4 (tumor necrosis factor (ligand) superfamily, member 4): Tnfsf4<tm1Shr>/Tnfsf4<tm1Shr> PMID:10626891
- Batf3 (basic leucine zipper transcription factor, ATF-like 3): Batf3<tm1Kmm>/Batf3<tm1Kmm> PMID:19008445
- Skap2 (src family associated phosphoprotein 2): Skap2<Gt(VICTR20)21Lex>/Skap2<Gt(VICTR20)21Lex> PMID:19369640
- Syk (spleen tyrosine kinase): Syk<tm1Tyb>/Syk<tm1Tyb> PMID:19219027
- Sema4a (sema domain, immunoglobulin domain (Ig), transmembrane domain (TM) and short cytoplasmic domain, (semaphorin) 4A): Sema4a<tm1Kik>/Sema4a<tm1Kik> PMID:15780988
- Unc93b1 (unc-93 homolog B1, TLR signaling regulator): Unc93b1<3d>/Unc93b1<3d> PMID:16415873; Unc93b1<3d>/Unc93b1<3d> PMID:20457904; Unc93b1<tm1(KOMP)Vlcg>/Unc93b1<tm1(KOMP)Vlcg> PMID:24778236
- Flt3 (FMS-like tyrosine kinase 3): Flt3<m1Btlr>/Flt3<m1Btlr> PMID:20457904
- Clec1a (C-type lectin domain family 1, member a): Clec1a<tm1Yiw>/Clec1a<tm1Yiw> PMID:35135958
- Il6st (interleukin 6 signal transducer): Il6st<tm1Thir>/Il6st<tm1Thir> PMID:16286017; Il6st<tm2Thir>/Il6st<tm2Thir> PMID:16286017
- Lilrb4a (leukocyte immunoglobulin-like receptor, subfamily B, member 4A): Lilrb4a<tm1Ttk>/Lilrb4a<tm1Ttk> PMID:18792399
- Cd68 (CD68 antigen): Cd68<tm1Shnd>/Cd68<tm1Shnd> PMID:21572087
- Was (Wiskott-Aldrich syndrome): Was<tm1Sbs>/Was<tm1Sbs> PMID:12807484
- Pdcd1lg2 (programmed cell death 1 ligand 2): Pdcd1lg2<tm1Dmp>/Pdcd1lg2<tm1Dmp> PMID:12847135
- Flt3l (FMS-like tyrosine kinase 3 ligand): Flt3l<tm1Imx>/Flt3l<tm1Imx> PMID:23168837

Identifier: MP:0002455
Synonyms: dendritic cell antigen presentation dysfunction
Parent terms: is a abnormal antigen presentation; is a abnormal dendritic cell physiology
